# CDX1 (caudal type homeobox 1)

Organism: Homo sapiens
Source: ChEA3 tissue library, all tissues
Content: genes co-expressed with the factor in samples of this tissue

Co-expressed genes (300):
PHGR1, LGALS4, GPA33, CDX2, KRT20, CLRN3, CDH17, CLCA1, MISP, HSD11B2, ENTPD8, TSPAN8, AOC1, PRR15L, BTNL3, NHERF4, CDHR5, ISX, GUCA2A, EPS8L3, ZG16, MYO1A, MOGAT2, AMN, GUCY2C,
FAM3D, CHP2, CDC42EP5, MEP1A, PPP1R14D, MUC13, FUT3, EPCAM, DEFA6, SLC39A5, SDCBP2, TMEM54, DEFA5, TMIGD1, FABP1, CDHR2, SLC26A3, IGHA2, CES2, BTNL8, SPINK4, PRAP1, C11orf86, DHRS11, FCGBP,
OLFM4, PLA2G2A, PLS1, DMBT1, GUCA2B, APOBEC1, CLDN7, USH1C, SLC6A19, DPEP1, ALDOB, PRSS8, BAIAP2L2, SLC5A1, CCL15-CCL14, RETNLB, ACSL5, HHLA2, FABP2, PTPRH, TFF3, SI, SLC13A2, SLC51B, DGAT1,
ACE2, CYP4F12, XPNPEP2, RBP2, GBA3, GNA11, LYPD8, ST6GALNAC1, ITLN1, REG4, CCL25, ANPEP, REG3A, ENPEP, VIL1, CLCA4, TMEM253, MALL, SLC10A2, ITLN2, UGT2B17, MUC17, TM4SF20, CAPN5, GPR15LG,
VILL, SLC7A9, MTMR11, ACE, ADAMDEC1, MUC3A, NXPE4, NR1I2, CPO, SLC9A3, HEPH, MYO1D, CEACAM5, B3GNT3, TMEM238L, TRIM31, CREB3L3, LRRC66, SLC15A1, FABP6, SELENOP, ST14, B3GALT5, MYO7B, FAM3B,
NAALADL1, SLC23A1, KHK, MEP1B, MS4A12, C1orf115, MTTP, TUBAL3, HNF4G, TJP3, IGHA1, AKR7A3, NR1H4, CLDN15, GGT6, PLCB3, APOA4, GMDS, NBL1, PRR15, C17orf78, MAOA, TRIM15, AQP8, ANO9,
HNF4A, GCNT3, ADGRG7, INAVA, TDP2, PYY, SULT1A2, ADTRP, MYH14, IL22RA1, POF1B, TMEM82, PIGR, ALPI, FXYD3, PLEKHG6, CCL11, SLC5A12, NOS2, CEACAM1, ARHGEF16, MALRD1, IGKV3D-11, NXPE1, CA7,
ATP8B1, HKDC1, TMEM45B, CA4, PBLD, IGHV3-74, UGT2A3, UNC5CL, CGN, ADH1C, ESRRA, KLF5, MGAM, SLC26A2, ACADS, LRRC19, CCL21, CLDN3, VDR, SLC17A4, TM6SF2, SLC5A9, CES3, CCDC68, CBLC,
EPB41L4B, SOWAHA, MGAM2, SLC44A4, PLB1, RP11-77K12.7, CLDN23, VIPR1, KCNJ13, UGT1A10, LGALS2, MGAT4B, SACK1E, ABCG2, SLC46A3, PCK2, MUC2, PCK1, NLRP6, RNF186, ERICH4, SLC3A1, JCHAIN, GPX2, GPR160,
HPGD, OAT, ENTPD5, MYO15B, BCL2L15, IGHV3-7, MST1R, MYO5B, CASP5, NOX1, CUBN, HSD17B11, GPT, SPINT1, ELF3, LGALS3, ETHE1, FUT6, HDHD3, SUCLG2, CNNM4, TST, TPSAB1, CALML4, IGHGP,
NAT2, AGPAT2, CYP2C18, ITM2C, CYP2J2, SECTM1, TINAG, NEURL1B, IGKV2D-28, IGKV2-30, IGLV2-18, SMPDL3A, TMPRSS2, URAD, CXCL14, TPRN, MVP, GSDMB, TBX10, ATOH1, IGKV2-24, IGLL5, KCNK5, DUOX2, SULT1A4,
STAP2, TMEM37, CLDN4, IGKC, ELMO3, TMEM176A, AHCYL2, SLC13A1, EPS8L2, IGLC3, IGLV1-51, CORO2A, REG1B, SMPD3, OTC, MS4A10, SMIM22, MICALL2, CDHR1, UBD, SMIM24, CANT1, TRPM4, CAPN9, AGR3
